# double-strand break repair via classical nonhomologous end joining

Organism: Bos taurus
Source: Gene Ontology annotations
Aspect: biological process
Evidence codes: IBA biological aspect of ancestor; IEA electronic annotation; ISS sequence or structural similarity

An instance of double-strand break repair via nonhomologous end joining that requires a number of factors important for V(D)J recombination, including the KU70/80 heterodimer (KU), XRCC4, ligase IV, and DNA-PKcs in mammals. It does not produce translocations (as opposed to the alternative nonhomologous end joining).

Genes annotated directly (2):
- TP53BP1 (tumor protein p53 binding protein 1): involved in, IBA; IEA
- ERCC8 (ERCC excision repair 8, CSA ubiquitin ligase complex subunit): involved in, ISS

Genes annotated directly: involved in, IEA (4):
ERCC6, ERCC6L2, LIG4, XRCC6

Identifier: GO:0097680
Synonyms: canonical nonhomologous end joining
Parent terms: is a double-strand break repair via nonhomologous end joining
